Gene list: CA922
Species: Homo sapiens
Database: Harmonizome dataset DepMap CRISPR Gene Dependency
Link: https://depmap.org/portal/cell_line/ACH-002043
Set type: cell line
Association: gene-cell line associations by sensitivity of cell line to gene knockdown
Measurement: relative cell proliferation

Genes (150):
DCLRE1C, PRPS1, ROCK2, ASAP2, EPB41L5, SPPL3, SAR1A, USP16, ARL15, SHLD1, TP53BP1, GNGT2, UBP1, TIAL1, RAD50, PALD1, GLUL, MYL6, POTEM, SUPT3H, ATM, TGFBR1, CLK3, EIF2AK4, DIAPH1,
POR, FBXL5, GTPBP1, TP63, DNAJB13, PCDHGA2, SLC25A44, GTF2I, ZC3H4, TPBGL, CEMIP2, DNPH1, MYO9B, OR52K2, POTEH, PNRC2, TTC14, ASNS, ANKRD18A, KIF15, DCPS, OR10K2, POLR3GL, RAX, BIRC2,
SMAD7, UBE2T, NOMO1, LPA, ATP6V0E1, SPRED1, ZNF503, DIRAS3, SEPTIN5, REXO2, TRAPPC13, SLF1, HNRNPF, PPME1, DNAJC19, CMTR2, TRAPPC2L, RALGAPB, JTB, COG5, VCPIP1, KCNJ10, ABI3, AAAS, CHN1,
UTS2, NUDT13, ZNF236, SLC25A25, CD300A, GPBP1L1, OR7G3, SPHK1, NABP1, HSPB1, NUMB, ADCY6, RBIS, HIBCH, ZRANB2, CD300LB, KIRREL1, BLM, PTAR1, KEAP1, INTS13, FREY1, ATG101, FANCL, PC,
CENPQ, SHLD2, GTPBP2, KDM6B, DHX29, SEC24B, BRME1, CCNC, XRCC4, GPALPP1, DPH2, DCTN1, SLC2A10, RAB18, FANCI, LLGL2, PPIH, ADGRE3, LIG1, SAP130, ZFYVE16, EDF1, NARS2, KCNAB1, TBKBP1,
VPS36, KRT5, SMR3A, MTF1, DYSF, NEUROG3, FANCD2, DPH6, MEA1, LRRC10B, RBM12, CD2BP2, CLMP, PAXIP1, TSC1, SPATA31A7, FBXO11, EIF5AL1, DHX35, LELP1, RRP36, ERCC6L, PRF1, MIMS1, FKBP9
